Organism: Xenopus tropicalis
Source: Gene Ontology annotations
Aspect: biological process
Evidence codes: IBA biological aspect of ancestor

Genes annotated directly (2):
- drd2 (dopamine receptor D2): involved in, IBA
- drd4 (dopamine receptor D4): involved in, IBA

GO term: negative regulation of cytosolic calcium ion concentration
Any process that decreases the concentration of calcium ions in the cytosol.
Identifier: GO:0051481
Synonyms: cytosolic calcium ion concentration reduction; reduction of calcium ion concentration in cytosol; reduction of cytosolic calcium ion concentration
Parent terms: is a regulation of biological quality
